microRNA set: ASPSCR1
Species: Homo sapiens
Database: miEAA, miRTarBase mature

microRNAs (1):
hsa-let-7b-5p
